abnormal conotruncal ridge morphology
Mus musculus, Mouse Genome Informatics, Mammalian Phenotype annotations of single-gene genotypes

any structural anomaly of the pair of spiral mesenchymal swellings in the primordial ventricular outflow tract, that eventually fuse to form the conotruncal septum, dividing the subvalvular outflow tract and contributing to the membranous interventricular septum

Identifier: MP:0010585
Synonyms: abnormal aortico-pulmonary spiral ridges; abnormal bulbar ridge morphology; abnormal conotruncal cushion morphology; abnormal conotruncal cushions; abnormal conotruncal ridges; abnormal endocardial ridges
Parent terms: is a abnormal cardiac outflow tract development; is a abnormal conotruncus morphology
Child terms with annotated genes: absent conotruncal ridges (3); conotruncal ridge hypoplasia (3); conotruncal ridge hyperplasia (3); failure of conotruncal ridge closure (2)

Genes whose perturbation gives this phenotype (10):
- Fgfr2 (fibroblast growth factor receptor 2): Fgfr2<tm3Dsn>/Fgfr2<tm3Dsn> PMID:16687131
- Gata3 (GATA binding protein 3): Gata3<tm1Gsv>/Gata3<tm1Gsv> PMID:18955134
- Gata4 (GATA binding protein 4): Gata4<tm1Sho>/Gata4<tm1Sho> PMID:11297508
- Hhex (hematopoietically expressed homeobox): Hhex<tm1Cwb>/Hhex<tm1Cwb> PMID:15459110
- Myh10 (myosin, heavy polypeptide 10, non-muscle): Myh10<tm3.1Rsad>/Myh10<tm3.1Rsad> PMID:24825879
- Pkd1 (polycystin 1, transient receptor potential channel interacting): Pkd1<tm1Rsa>/Pkd1<tm1Rsa> PMID:11593033
- Rxra (retinoid X receptor alpha): Rxra<tm1Rev>/Rxra<tm1Rev> PMID:8823298
- Shroom3 (shroom family member 3): Shroom3<Gt(ROSA53)Sor>/Shroom3<Gt(ROSA53)Sor> PMID:32511952
- Sox4 (SRY (sex determining region Y)-box 4): Sox4<tm1Cle>/Sox4<tm1Cle> PMID:9815146
- Tll1 (tolloid-like): Tll1<tm1Dgr>/Tll1<tm1Dgr> PMID:10331975

Further genes annotated to more specific terms (7):
Tbx2, Aldh1a2, Foxp1, Hspg2, Vcan, Bmp10, Ssr1
